Gene list: pantothenate kinase-associated neurodegeneration
Species: Homo sapiens
Database: Harmonizome dataset DISEASES Text-mining Gene-Disease Association Evidence Scores
Description: A neurodegenerative disease that is characterized by an abnormal accumulation of iron in the brain and progressive degeneration of the nervous system. (Human Disease Ontology, DOID_3981)
Set type: disease
Association: gene-disease associations from automated text-mining of biomedical literature
Measurement: association by text-mining

Genes (55):
PANK2 PANK1 C19orf12 PLA2G6 FA2H PANK3 JPH3 PANK4 ATP13A2 FTL FOXN4 IREB2 COASY VPS13A HNRNPAB FTH1 URI1 CP WDR45 FTMT DCAF17 CDO1 GJC2 AGK BCS1L
FXN THAP1 IGKV1-17 TFR2 DLAT PLA2G1B GCH1 FBXO7 RPGRIP1L SPG11 HEPH LPIN1 KEL ALDH3A2 ALAS2 TAFAZZIN SNCB HFE PNPLA6 SLC40A1 SNCG GAN CHKA HTT HJV
HAMP TBP TF HMOX1 FABP3
